# Highly expressed in Fibroblast periodontal ligament

Organism: Mus musculus
Source: miEAA, Cellular miRNAome Highly expressed mature

microRNAs (13):
- mmu-miR-222-3p
- mmu-miR-127-3p
- mmu-miR-27a-3p
- mmu-miR-26a-5p
- mmu-miR-22-3p
- mmu-miR-191-5p
- mmu-miR-125b-5p
- mmu-miR-199a-3p
- mmu-miR-30a-5p
- mmu-let-7c-5p
- mmu-miR-100-5p
- mmu-miR-21a-5p
- mmu-miR-221-3p
